# Abulia

Organism: Homo sapiens
Source: Enrichr library GeDiPNet 2023
Set type: genes associated with a disease
Resource: http://gedipnet.bicnirrh.res.in/

Genes (9):
C9orf72, CHMP2B, GRN, MAPT, PSEN1, SQSTM1, TMEM106B, TREM2, VCP
